Organism: Danio rerio
Source: ZFIN single-gene phenotypes, by affected structure or process
Aspect: molecular function

Genes whose perturbation gives this phenotype (1):
- ciao3 (cytosolic iron-sulfur assembly component 3): (decreased efficacy) narfl<ihb166/ihb166> ZDB-PUB-191106-7; (decreased efficacy) narfl<ihb379/ihb379> ZDB-PUB-191106-7

Phenotype: adenylyl-sulfate reductase (glutathione) activity
Catalysis of the reaction: AMP + glutathione disulfide + H+ + sulfite = 5'-adenylyl sulfate + 2 glutathione.
Identifier: GO:0033741
Parent terms: is a oxidoreductase activity, acting on a sulfur group of donors, disulfide as acceptor
